# Desloratadine H1-Antihistamine Action

Organism: Rattus norvegicus
Source: SMPDB, Enrichment Map gene sets
Note: members projected from human orthologs

Genes (7):
Plcb1, Prkcb, Hrh1, Gnaq, Gnb1, Nfkb1, Itpr1

Identifier: SMP0060201
